positive regulation of serotonin secretion
Mus musculus, Gene Ontology annotations

Any process that activates or increases the frequency, rate or extent of the regulated release of serotonin.

Identifier: GO:0014064
Synonyms: up regulation of serotonin secretion; up-regulation of serotonin secretion; upregulation of serotonin secretion
Parent terms: is a regulation of serotonin secretion; is a positive regulation of monoatomic ion transport; is a positive regulation of secretion by cell
Regulates: positively regulates serotonin secretion
Aspect: biological process
Evidence codes: IEA electronic annotation; ISO sequence orthology

Genes annotated directly (3):
- Crhr2 (corticotropin releasing hormone receptor 2): involved in, ISO
- Lgals3 (lectin, galactose binding, soluble 3): involved in, ISO
- Slc6a4 (solute carrier family 6 (neurotransmitter transporter, serotonin), member 4): involved in, ISO; IEA
